Organism: Mus musculus
Source: miEAA, miRTarBase mature

microRNAs (2):
- mmu-miR-19b-3p
- mmu-miR-301b-3p

microRNA set: Ldlrad4
